Organism: Homo sapiens
Source: ChEA3 tissue library, other lower GI
Content: genes co-expressed with the factor in samples of this tissue

Co-expressed genes (300):
ARF5 PSMC5 DDX49 TUFM MRPL12 RHOC AURKAIP1 MRPL34 NDUFS3 SLC35A4 COPE MAN1B1 RBCK1 FAM3A UBE2M PRDX2 RBM42 COX8A CCDC12 EDF1 GUK1 RABGGTA RHOG SNX17 MED16
IKBKG PIN1 UBXN6 DHPS COX6A1 PRDX5 YIPF3 PSMD4 RPS19BP1 LAMTOR2 FIS1 SNRPB CCDC124 TMEM219 DPM2 TRAPPC1 PSME2 MCRS1 SLC25A6 ACOT2 NDUFB8 DRAP1 SDR39U1 AUP1 PGLS
HSD17B10 FASTK NUDT16L1 CHCHD2 ATP5PO INTS11 RPL18A COX4I1 URM1 MRPL27 PSME1 EMC6 GFUS RNH1 NDUFA13 DGCR6L POLR2E DBI MTX1 RABAC1 TSSC4 MTG1 SPAG7 APRT FAM50A
PTGES2 CCDC22 PNKD DNAJC4 RPL29 DDX56 NDUFS6 RPS15 B3GAT3 SMDT1 TMEM120A ISG15 RPL36 ISOC2 STOML2 RPL18 PEX14 MRPL24 MICOS13 WDR18 CIAO2B MRPS34 PLOD3 CLPP GPS1
NTMT1 MAF1 NDUFB10 MRPL38 FKBP8 NT5C FAU NUBP2 KEAP1 NDUFA6 CST3 FAHD2A GNB2 PPP1CA VPS28 NDUFA11 MRPL4 TCTA GPR108 NDUFA8 POLD4 NDUFB9 SELENOW PSMB6 OAZ1
LAMTOR4 PSMB10 EEF1D SHARPIN SSNA1 YJU2 NDUFV1 POP7 NDUFS7 TADA3 ELOF1 PSMA7 YIF1A RNF167 TMEM175 NDUFB11 CCDC137 CD2BP2 UQCC3 SCAND1 PSMB3 TXN2 S100A16 TMEM222 WDR13
BTF3 POLR2F PUF60 GPR137 POLR2L ABCB8 LAMTOR1 NME3 C19orf25 ATP5MC1 MAP3K6 MAP1S SPATA24 TMEM205 GSDMD STX10 CDC37 GSTK1 CIB1 NDUFB7 TRMT2A NMRAL1 MRPL2 EIF4EBP3 BAD
SNRPD3 LMAN2 AKR1A1 UQCRC1 MRPL23 RPL19 PPDPF C11orf98 NAPA ARHGDIA NDUFAF3 DDT FAM32A MRPL20 ADRM1 TIMM13 NOSIP UXT PSMD8 PYCR3 PSMB7 DYNLL1 ZNF593 SH3BGRL3 ANAPC11
UQCR11 EIF3G TOMM6 NDUFB2 EMD DNPH1 TEX264 UBXN1 TPI1 NME2 CLTB DPM3 SCO2 SAP30BP ITPA HSPB1 SHKBP1 PRR14 CCDC167 ARL2 PTPA BOLA2B ATP6V1F PARK7 SNU13
RPP21 TIMM8B UBA52 CFL1 RAB24 BCKDK ELOB SSU72 ZNHIT1 TIMM17B SAP18 PPP5C NEDD8 SLC25A11 AKT1S1 NDUFS5 PAM16 GPX4 PFDN2 TRIR COPS9 BLVRB PSMB5 ABHD14B LMF2
VPS25 IFI27L1 AP1S1 ROMO1 MANBAL SGTA TMEM256 CIAO3 IDH3G CHMP2A FIBP TRAPPC6A NTHL1 HINT1 ATP5MG COX5B RPS21 GET3 RPS28 MRPS21 ASCC2 SF3B5 DDA1 TSPO ESS2
TMEM208 VPS16 MRPS12 NOP10 ZFTRAF1 HIGD2A TAF6 ALKBH7 ATP5PF NDUFS2 MRPL28 TOMM7 RNASEK RUVBL2 RPS5 COPS6 WDR83OS ZFPL1 MRPS18B DMAC2 SSR4 NAA10 PSMB1 KRTCAP2 ATOX1

Transcription factor: ZGPAT (zinc finger CCCH-type and G-patch domain containing)
